# SP in perirhinal cortex

Organism: Homo sapiens
Source: Harmonizome dataset Allen Brain Atlas Prenatal Human Brain Tissue Gene Expression Profiles
Set type: tissue
Association: gene-tissue associations by differential expression of gene across tissues
Measurement: gene expression by microarray

High expression (385):
IFNLR1, OR1A1, ASTE1, SPMIP8, CPLX3, TAS2R7, ANKRD20A7P, RPL31P11, PBOV1, MS4A2, DRC5, GAGE6, CDX4, CCDC196, SH2D1A, PPP4R1L, GAGE12J, CNTNAP3, OR8D4, TSPAN16, OR2AE1, ZKSCAN8, PRORSD1P, RIC8B, TAS2R8,
SLC30A2, VIT, LOC100132062, DSPP, ADPRHL1, MUCL1, LINC00543, ATP6V1F, PSTK, PTCHD4, AQP9, CRLF1, B4GALT6, OR13C8, IL36G, OR1L4, MMP1, PTH2, ULK3, OR52N2, LSM3, LRRTM4, ZNF607, EHF, ZNF30,
CLEC4E, DGAT2L6, ZNF10, ARRDC1, MRPS21, NAG18, KCNMB4, NEBL, EXOC3L4, CRIPAK, INE1, MICAL2, ABI3BP, UNC13C, CD163L1, FBXL17, FCER2, C8orf58, SERPINB2, THEMIS, ADAD1, ELK1, MEIOC, ZNF727, WFDC11,
FDCSP, VPS13B, SPATA31F3, DNAH5, OR2D3, FREM1, BTBD8, CD2, SNTN, CATSPERD, IL10RA, SNHG7, TSPYL6, GMEB2, RPS6KL1, TNFAIP3, MRPS6, OR5M3, MAGEC3, DEFB136, MAFA, FER1L6-AS2, GALC, LIPH, PCDHA8,
MPZL2, MGC45800, LOC100130507, PRPH2, BRINP3, PARVB, CLNK, SNORA70, YY1AP1, LINC00852, ARG2, DPY19L2P4, TAF5, CEP15, PM20D1, PGPEP1L, GUSBP5, IL17RD, MTCP1, GGT7, CYTH1, GPRASP3, MYPN, DDT, PLA2R1,
HAS2, PLXND1, LRFN2, SERP2, UTS2B, OR4A16, GLDC, C12orf57, MAGIX, RHD, TMEM95, LETM2, RPSAP52, ABRA, TGM1, NABP1, SPSB1, GBP5, CCDC149, FGF23, COMMD5, MZB1, PIN4P1, TSLIG3B, ADAM6,
PSMA6, ADGB, SS18L2, PRINS, SAFB, SCN11A, GSTA3, CXCL1, OR1L6, LOC780529, PLEKHM2, DUSP9, POM121L8P, KLRB1, ZNF484, TENM1, TRHDE, KLF3-AS1, MYO3B, TMPRSS13, RPS2P32, DGCR2, CORT, COL19A1, NKAPL,
HAX1, ZNRF4, VNN1, GNB4, FGF10, OR14I1, SLED1, PEX16, RALGPS2, UCN, TOMM7, FLJ45513, FAM219B, TMC5, TMEM54, TBX6, FAM153A, TRAPPC2, UMODL1, VPS25, ZDHHC17, PSG11, EI24, TNIP3, FAM171A2,
SMIM11, NGFR, LIN28B, ATXN7, ATP9A, GOLGA2P7, MAIP1, RAB11FIP4, ST3GAL4, PCDHGA2, AREG, KLHL41, SGSM3, KGD4, CROCC, SERPINB13, DPP4, TFR2, PTGES, ZNF624, TRIM65, NRAP, HTR4, BNIPL, HERC2P2,
LINC01140, ANO3, FXYD6, DHX57, TBC1D32, C20orf96, DNAH12, VPS29, ESRRB, XYLB, ADORA1, LINC00907, NSUN6, BRSK1, NUDT2, CELF5, NR2E3, PGBD2, COL6A6, VPS37D, OXCT1, ITLN2, KLHL27, LOC441268, ARFGEF3,
ZNF391, LINC00421, NT5M, ERCC6, HMGN3-AS1, MATN1-AS1, GSTA1, LOC727983, GSTA5, RAB26, RASL11B, TRPA1, TSPAN8, CHRNB4, ST3GAL1, ZNF699, HYOU1, SV2B, ZNF202, ANKRD20A11P, RPS2, FIBCD1, SULF1, EIF4E3, LCN2,
FAAP20, ALDH8A1, PDE2A, TTTY22, PCOLCE2, CADM4, PIWIL4, CACNA1F, CERS4, SYNPO2L, KIAA1217, ZFAND2A, TIMM17B, ANKS1B, CD47, SVOPL, TRIM64B, GNPTAB, KCNIP3, NKAIN2, ALKAL1, DSG1, STXBP3, LEMD3, DAPK1,
CLCN6, FBXO25, ERCC4, WNT7B, TSEN54, ZNF284, ELOVL3, LINC00473, GRHL2, VWA8, ZNF347, ZNF576, PPP3R1, SPATA31J1, LOC728470, KIAA0825, ANLN, HEXIM2, MYSM1, ADCK2, LRRTM2, TLL1, ANKRD20A5P, RNF31, NXPH3,
TMEM116, STAMBPL1, CYP2D6, ODF1, TARBP2, MRPL36, TAS2R30, RIPK2, MMP12, TMC2, VXN, AMN1, SSR4P1, GK5, SERPINB3, IL17REL, FRAT2, FANCC, NETO1, ZNF542P, TMEM219, ZNF507, CABP1, ZNF160, ERMARD,
CSF2RB, COX7B2, SIRPD, SSTR2, SMIM29, RAB3C, C8G, CFHR4, KLK8, DOCK7, CD1C, HIVEP2, ENTR1, DAZL, ASB13, ENTREP2, MIA2, TBCB, TSPYL5, LINC02909, TMEM101, TMEM171, DSC1, TRIM15, ADGRB3,
SYN2, OMD, ADGRG5, LOC441228, BRI3, THNSL1, DPF1, UNC80, KRT12, NEUROD6

Low expression (740):
PIGC POLR1G MYH9 TNK2 SERPINB10 LOC100287852 SCN4A QTRT2 LOC100131943 PTCH1 WDFY4 CHAD EFNA1 CCDC47 TREX1 FLT4 TPCN1 TMBIM1 LOC645195 OR2A20P GRPR RASSF10 DEFB129 LYLDT1 TMEM217
TTC22 PLPP2 FAM3D SMIM1 GPR146 TBL1Y ABI3 PRAM1 CAPN13 CPNE9 TFEB GUSB SIGLEC8 IL21R ICAM1 SLC16A4 HOXD8 UNC5B-AS1 IL16 LOC648987 TRIM25 PAX9 TIMCC NAALADL2 TJP3
OAS2 GSTM2P1 ATP4A STBD1 HR LILRB3 TMEM63A SRPK3 DIO2 HAAO JAK1 LSR TMEM176A FBLN2 ANKRD53 CDHR1 TIMCCP1 HRC CGA S1PR4 DND1 SASH3 IPO4 NTN5 NCAM1
NLRC4 C11orf40 BAAT OPN1LW OR5H1 GSX2 PLEKHA2 GSDMD HAPLN3 LGALS14 OR2AG2 MYO1A HOXD13 MPL CCL17 CT45A6 CD276 LY6G6E CBX4 NCOR1P1 ACOT11 CEACAM22P TCF7 COL6A2 CPXM1
ARHGEF5 ATG2A FAM25C PHKG1 COL6A1 TMC4 SULT1C4 OSBPL2 ADH1C AHNAK IRGM NANOGP1 CA7 BMP5 SYVN1 GPC3 ERMP1 FAM20A CPLANE1 LCNL1 GPX2 SEPTIN7P9 DCT GPR4 KRTAP3-1
KRTAP13-2 TSHR LHX8 RPL13AP17 MYO7B OR52K2 CTF1 CLEC14A ZAP70 CSAG4 PALD1 SAXO4 MYCBPAP TEKT4P2 SOX13 LGALS2 ZNF423 HPDL NKX2-8 GIMAP1 COL4A1 GMNC RASSF2 FLT3LG ABCB1
MRGPRG-AS1 DDX60L SRRM1 EML3 ABCA12 LINC00334 CTSE THPO CD14 XYLT2 PERM1 TMEM236 ELMOD2 HDHD5-AS1 G6PC3 ABCA1 CNOT12 HSD17B4 IFIT3 ENAH MAGEA1 LINC01144 LINC00029 TNFRSF13C CLEC1A
IFNA1 SOX14 RTKN NAPSA LINC01114 MAK16 PRKCQ TMEM174 MEFV CD19 GGTLC2 OR14A16 LY6G5C INGX DKFZP434F142 LINC02873 FLJ33534 MS4A7 AQP10 MYO7A CASKIN2 IL6 CIMAP1D TSPO2 WNT6
APLNR PRODH ECM1 ZNF687 MUC6 WFS1 RAPSN SERPINB9P1 ELOVL2 RAC2 UPK2 CFAP52 WNT1 CACNA2D4 ABCG1 GAPVD1 BSPRY XPC ACP7 HHAT P3H1 CHST11 SPDYE5 CEACAM16 FKBP15
TAF1B LSM14B C1orf210 SOX17 ADRA2B EIF2AK3 TPRX1 TSPYL4 GALNT2 LOC100128843 RTP4 HCK NKX6-2 CHRDL2 TMED5 GPBAR1 CALCRL LY75 ALOX15B CCL21 BPIFA1 MYOG MSR1 WFIKKN1 ACTMAP
C11orf42 APH1B PLBD2 HOXB7 TNFSF14 LAIR1 YTHDF3 ZNF358 GHRH TNFRSF10C PRR15 DPEP2 LINC02870 LOC643085 ACVRL1 COG7 CYP3A43 MX1 TUBAL3 TTLL9 SPDYE1 SPMIP10 STAB2 ATF5 SPOCD1
CSMD2 ASPG SIGLEC15 GRM8 CYP4F11 AVPR1A SEC14L4 SYCN RAVER1 CCL16 AANAT PLCD3 SLC35F4 ADORA2A-AS1 KLF9 CTSZ GANAB EME1 HEYL MMP2 CDH20 IFNL2 NNMT SMCO2 KCNE3
SEC61A1 DAND5 FUBP3 AIDA BARX1 TMPRSS9 PTPRJ KRTAP22-1 SCRT2 PPP2R3B TMC6 CHRM4 NPBWR1 PRRX1 THAP10 TRABD2A FSCB TMT1B SEPTIN6 NBPF10 APOA1 OR2A1 RSRC1 CHST4 LOC100129434
TM9SF4 PAWR MYO10 LOC284009 MEI1 TTC23L KRT15 IQCF2 NUP43 ILDR2 CD34 OR4X2 ENPP6 TMEM272 SERPINE1 LCE3B TEX19 KRTAP5-2 ADAM28 VWCE PIK3R6 GPR65 OR52L1 SPDYC NCOR2
LRP5 TINAGL1 ZBTB1 SIGLEC17P APOC3 OR10A6 NBPF8 SLC22A31 STAT5A NAALADL1 SEMA7A FUT6 HARBI1 KRT39 SERPINH1 DTX3L FAF2 SOS1 TIMM50 AKAP12 SCAMP4 TUBA3E CHRAC1 MFSD6L EIF3B
ARHGAP4 ZC3H13 LINC00475 VTN NFKB2 HLA-G FLNA CLPSL1 ITGB4 HVCN1 SOAT1 PMEPA1 KRTAP2-1 P2RY4 LRRC25 PECAM1 C22orf15 SOX7 GNL1 CEP41 KLHDC7B DDX11L2 IGFN1 PRELP DPT
LOC401127 FKTN ZNF516 ALG12 CAVIN2 LINC00626 ADARB2 ELN CLEC16A COLGALT1 FHL5 UGT3A1 C7 OR10G3 LOC390760 UGT2B15 LINC00482 OR4X1 CLDN7 MAT1A CDC50B SMG6 STAT2 CGB2 ESRP2
PKD1P1 TMEM200C NTMT2 BLNK BNC1 ENG LCA5 RGS13 FOXI1 ADAM22 ZKSCAN8P1 SSC5D EIF5B APCS GAPDHS USHBP1 IL2RG TAMALIN KCNRG MAB21L3 CPT1A UNC93B5 CATSPERE OGFOD3 HLA-J
NUCLEOLIN KRABD2 KCNA6 KIF13B LOC393078 ZDHHC24 TMEM179 C20orf202 KCNQ1DN RSPH14 CATSPER4 IZUMO1R ACTG1 KCNJ15 RHOF NLRP5 UBD TMEM201 HAMP UNC13D HLA-DOB KRTAP2-3 DEFB119 AIRE ZSCAN12P1
KLHL33 ASGR2 LOC100128164 ART5 CDH5 RHEX FOXD4L4 TEX29 NEU4 TMEM253 SCGB3A1 EGR3 TSLP SP140 ZFP64 INO80B KRTAP20-3 CREBBP TUBA4B APOC4 CHRND C10orf53 PRKD2 SMR3A NOLC1
WDR38 SOX10 NES PLEK2 CMKLR1 BRD4 GPIHBP1 MELTF STGC3 ALOX12 DCAF15 ZNF449 LMNA LCK TLR5 VEGFC PPL SLX4 ARSH HROB ANXA2P1 INPP5D CFAP46 SLC22A12 PCARE
ABCC2 FAM47C VPREB1 PAH GLB1 EEF1AKMT3 FOXE3 MAG DUSP6 NLRP3 ADGRF5P2 ZNF114 OR8H2 GLIS3-AS1 GLB1L GLG1 BLTP3B FUT2 AMT AGFG1 CRYGN NCF4 USP36 COL28A1 PATE3
XPNPEP2 TNNI1 BHLHE23 C1QL4 MIEF1 EIF4G2 FBXL8 PRAME KRT81 LRCH3 S1PR3 FCAMR SLC16A5 CXCR2P1 PSMB9 AKAP19 VPS39 MAPK1IP1L FCGR3B SEMG2 ZBTB7A TRIM5 PTCRA XAF1 DYNLL2
DHRS4L1 CRYAA PLCXD2 SLC6A5 SLC12A2 PCED1B SP7 MOS CLDN16 MYLK2 MOG APOL3 TP53INP2 SUPT20HL1 GGT3P NFATC1 IRF8 BCAS1 BHLHA15 MUC1 SLC39A12 ASB7 MYO15B LGALS3BP PRKACG
SV2C MAP4 OR7G2 COPB2 C1QC PABIR3 FOXF1 SHKBP1 APOL1 WDR77 TCIRG1 EGLN1 RASA3 ABCA8 ZNF444 OR1S2 RNASE13 TTC23 PRAMEF7 SCARF1 GCC2 FZD10-AS1 OR2C1 BRWD3 BATF2
RAB42 CAMKK1 TRPM5 RPRD2 RASL12 FAM201A CCL15 LCE6A RHBDL1 TRAPPC12 OCLN CCM2L ESAM OCRL LRRN1 ATG14 SPOPL KARS1 PTCH2 TTC39B NLRP2 CDC25B TRIM34 PVRIG PAGE1
OR6K2 MMP9 NKX2-6 OR8G2P PTPN23 SLC35A2 DIPK2B OR6W1P TARS3 PNP LOC283588 CETP CDK15 PARVG OR7E91P DAG1 KLK10 CD27-AS1 EPCIP DNAAF5 USP12 SPRR2C ASB10 TAF3 IYD
LCN8 ACTL7A MAP1S OR2M3 KCNQ4 GRAP INS GPER1 TMEM278 NUP214 PAX4 SELENON EZR RNF207 SLC22A16 ARHGEF35 GSX1 S100A7 RAB3IL1 UBA7 TTLL2 GNA15 OR2T8 LINC00926 ADAMTS8
LRRC52 CYP2F1 DNAJB6 CHPF TPSG1 EHD2 SPANXA2-OT1 PROC SYNE4 NLRC3 SNRNP35 ITGA11 SPNS2 SLC38A12 PLD4 S100A2 CYSLTR1 PHKA1 RIPK3 IL10RB LIMS3 TRIM22 GJD4 FAM226A CIITA
HRH4 F2RL1 LIMA1 PGM5 INHBC AGRN P2RX3 OVOL3 UMAD1 FOLR1 LCN9 STK36 TNFRSF14 ODAD3 LRRK1
